Organism: Aspergillus nidulans FGSC A4
Source: Gene Ontology annotations
Aspect: biological process
Evidence codes: IBA biological aspect of ancestor; IEA electronic annotation

Genes annotated directly (1):
- ANIA_03190 (uncharacterized protein): involved in, IBA; IEA

Further genes annotated to more specific terms (1):
- ANIA_06689 (uncharacterized protein)

GO term: endoplasmic reticulum tubular network organization
A process that is carried out at the cellular level which results in the assembly, arrangement of constituent parts, or disassembly of the endoplasmic reticulum (ER) tubular network. The ER tubular network is the ER part that that has membranes with high curvature in cross-section.
Identifier: GO:0071786
Synonyms: endoplasmic reticulum tubular network organisation; ER tubular network organisation; ER tubular network organization
Parent terms: is a endoplasmic reticulum organization
Child terms with annotated genes: endoplasmic reticulum tubular network maintenance (1); endoplasmic reticulum tubular network membrane organization (1)
